UM-UC-3
Homo sapiens, Harmonizome dataset GDSC Cell Line Gene Expression Profiles

Set type: cell line
Association: gene-cell line associations by differential expression of gene across cell lines
Measurement: gene expression by microarray

High expression (57):
- ZNF385D (zinc finger protein 385D)
- KCNMA1 (potassium calcium-activated channel subfamily M alpha 1)
- RNF111 (ring finger protein 111)
- POLR1E (RNA polymerase I subunit E)
- ABR (ABR activator of RhoGEF and GTPase)
- PTCD3 (pentatricopeptide repeat domain 3)
- DELE1 (DAP3 binding cell death enhancer 1)
- SPG21 (SPG21 abhydrolase domain containing, maspardin)
- PDCD2 (programmed cell death 2)
- PTK2 (protein tyrosine kinase 2)
- BFSP1 (beaded filament structural protein 1)
- CALM1 (calmodulin 1)
- WNT5B (Wnt family member 5B)
- ABL1 (ABL proto-oncogene 1, non-receptor tyrosine kinase)
- PHACTR2 (phosphatase and actin regulator 2)
- CA12 (carbonic anhydrase 12)
- G3BP1 (G3BP stress granule assembly factor 1)
- NSFL1C (NSFL1 cofactor)
- KCNB1 (potassium voltage-gated channel subfamily B member 1)
- MNS1 (meiosis specific nuclear structural 1)
- ZWILCH (zwilch kinetochore protein)
- THG1L (tRNA-histidine guanylyltransferase 1 like)
- SPAG7 (sperm associated antigen 7)
- IL13RA2 (interleukin 13 receptor subunit alpha 2)
- KRT32 (keratin 32)
- PSAP (prosaposin)
- SLC25A37 (solute carrier family 25 member 37)
- CSPP1 (centrosome and spindle pole associated protein 1)
- NRG2 (neuregulin 2)
- MAT2A (methionine adenosyltransferase 2A)
- FOCAD (focadhesin)
- PTPRA (protein tyrosine phosphatase receptor type A)
- WFDC8 (WAP four-disulfide core domain 8)
- ARL2 (ARF like GTPase 2)
- ADGRB1 (adhesion G protein-coupled receptor B1)
- PTMS (parathymosin)
- CDC25B (cell division cycle 25B)
- ADCK2 (aarF domain containing kinase 2)
- PYGO1 (pygopus family PHD finger 1)
- YWHAE (tyrosine 3-monooxygenase/tryptophan 5-monooxygenase activation protein epsilon)
- UBN1 (ubinuclein 1)
- APOC3 (apolipoprotein C3)
- CTDNEP1 (CTD nuclear envelope phosphatase 1)
- KLHL9 (kelch like family member 9)
- GLIPR1 (GLI pathogenesis related 1)
- NEDD4 (NEDD4 E3 ubiquitin protein ligase)
- MMP16 (matrix metallopeptidase 16)
- DENND2A (DENN domain containing 2A)
- LPAL2 (lipoprotein(a) like 2 (pseudogene))
- UBTF (upstream binding transcription factor)
- TNNT1 (troponin T1, slow skeletal type)
- CLCC1 (chloride channel CLIC like 1)
- DDX43 (DEAD-box helicase 43)
- PURA (purine rich element binding protein A)
- CLN6 (CLN6 transmembrane ER protein)
- SYT17 (synaptotagmin 17)
- NBN (nibrin)

Low expression (121):
NT5C, AMMECR1, NXT2, ETFA, AP1G2, SH3BP2, ALDH2, SEZ6L, OPCML, TSKS, HERC3, FTSJ1, SERPINH1, ARF1, CASP10, ERO1B, USP53, ADIPOR1, NUDT13, CLSTN3, AHR, PPP1R12B, TAF13, VAV3, SHPRH,
MIA3, PDPR, NMB, B3GALNT1, INHA, KCTD20, DNM3, MGST2, ST6GALNAC5, NRXN1, MS4A1, PNPLA4, PAPSS2, PEX6, RCOR3, ACBD3, STAMBP, CHRNA2, PPID, ASPN, C5AR1, ETFDH, ATP5IF1, MCTP2, CRHR2,
LLGL1, HHCM, ACSL4, CARF, ITGA2B, ATP10B, MEP1A, FRY, TBCCD1, CPT2, BTD, MAOA, LAMC3, DGKE, EDC3, HOOK2, ALOXE3, MDM4, ZC3H11A, TOR1B, MNDA, ODF2, NR6A1, P2RY14, ZNF528,
WDR26, LMAN1, RHBDD3, STAG2, LAPTM5, CD80, SMARCA4, CAND2, MEIS3P1, PDE4DIP, HLA-DQB1, CDH17, HSPA2, XKR8, XBP1, MCF2L, DHX58, ZNF415, PRB4, ATP2B2, TSPOAP1, NEUROD1, CMAHP, CTSH, PELO,
G3BP2, SCG2, CHRNA9, TSPAN13, FADS2, SLPI, GRIA2, ST18, RCAN2, PTEN, CABP2, DNASE1L3, ZPBP, POLR2C, MBNL2, GAN, GPRC5B, IQCC, FCGRT, CTSK, IRF8
